GO term: ceramide 1-phosphate transfer activity
Species: Xenopus tropicalis
Database: Gene Ontology annotations
Description: Removes a ceramide 1-phosphate from a membrane or a monolayer lipid particle, transports it through the aqueous phase while protected in a hydrophobic pocket, and brings it to an acceptor membrane or lipid particle.
Identifier: GO:1902388
Synonyms: ceramide 1-phosphate carrier activity
Parent terms: is a phospholipid transfer activity; is a ceramide transfer activity
Aspect: molecular function
Evidence codes: IBA biological aspect of ancestor; ISS sequence or structural similarity

Genes annotated directly (4):
- gltp (glycolipid transfer protein): enables, IBA
- plekha8 (pleckstrin homology domain containing A8): enables, IBA
- cptp (ceramide-1-phosphate transfer protein): enables, ISS; IBA
- gltpd2 (glycolipid transfer protein domain containing 2): enables, IBA
